Organism: Sus scrofa
Source: Gene Ontology annotations
Aspect: molecular function
Evidence codes: IBA biological aspect of ancestor; IEA electronic annotation; ISS sequence or structural similarity

Genes annotated directly (4):
- CNBD2 (cyclic nucleotide binding domain containing 2): enables, IBA; IEA
- POPDC1: enables, IBA; IEA
- POPDC3: enables, IBA; IEA
- PRKAR1A (protein kinase cAMP-dependent type I regulatory subunit alpha): enables, IBA; IEA; ISS

Genes annotated directly: enables, IBA (4):
- POPDC2
- PRKAR1B (protein kinase cAMP-dependent type I regulatory subunit beta)
- PRKAR2A (protein kinase cAMP-dependent type II regulatory subunit alpha)
- PRKAR2B (protein kinase cAMP-dependent type II regulatory subunit beta)

Genes annotated directly: enables, IEA (6):
PDE4B, NME3, PDE4A, HCN1, RAPGEF2, PDE10A

GO term: cAMP binding
Binding to cAMP, the nucleotide cyclic AMP (adenosine 3',5'-cyclophosphate).
Identifier: GO:0030552
Synonyms: 3',5' cAMP binding; 3',5'-cAMP binding; adenosine 3',5'-cyclophosphate binding; cyclic AMP binding
Parent terms: is a cyclic nucleotide binding; is a adenyl ribonucleotide binding; is a anion binding
